Regulator: HIC2 (HIC ZBTB transcriptional repressor 2)
Species: Homo sapiens
Database: RegNetwork

Targets (2):
- CCNT1 (cyclin T1)
- PDK2 (pyruvate dehydrogenase kinase 2)
